receptor signaling pathway via JAK-STAT
Homo sapiens, miEAA, miRPathDB GO Biological process mature

microRNAs (14):
- hsa-miR-34a-5p
- hsa-miR-125a-5p
- hsa-miR-451a
- hsa-miR-146a-5p
- hsa-miR-503-3p
- hsa-miR-223-3p
- hsa-miR-29b-1-5p
- hsa-miR-29a-3p
- hsa-miR-381-5p
- hsa-miR-125b-5p
- hsa-miR-1181
- hsa-miR-203a-3p
- hsa-miR-221-3p
- hsa-miR-1277-3p
